# CRAL TRIO 2

Organism: Homo sapiens
Source: Enrichr library Pfam Domains 2019
Set type: genes whose proteins contain a domain or belong to a family
Resource: https://pfam.xfam.org/

Genes (12):
- ARHGAP1 (Rho GTPase activating protein 1)
- ARHGAP8 (Rho GTPase activating protein 8)
- ATCAY (ATCAY kinesin light chain interacting caytaxin)
- BNIP2 (BCL2 interacting protein 2)
- BNIPL (BCL2 interacting protein like)
- GDAP2 (ganglioside induced differentiation associated protein 2)
- MCF2 (MCF.2 cell line derived transforming sequence)
- MCF2L (MCF.2 cell line derived transforming sequence like)
- MCF2L2 (MCF.2 cell line derived transforming sequence-like 2)
- NF1 (neurofibromin 1)
- PRUNE2 (prune homolog 2 with BCH domain)
- SESTD1 (SEC14 and spectrin domain containing 1)
